Organism: Homo sapiens
Source: Enrichr library ProteomicsDB 2020
Set type: proteins with high abundance in a cell line or tissue by mass spectrometry
Resource: https://www.proteomicsdb.org/

Genes (354):
NUDT14, SBF2, COBLL1, ARG2, MYO15B, GORASP1, AMACR, FBXL6, S100A14, TJP3, KLK6, GDPD3, LMO7, TJP2, GATC, SELENBP1, HMGB1, DNAJC5, NDUFAF6, CLIC1, IDH1, SLC67A1, SLC5A3, PATJ, MARS2,
DBI, GTF2IRD1, LARP6, SLC20A2, ETHE1, ALG9, MUC1, SLC75A1, AK3, MFSD6, CTNNB1, RIPK3, COBL, CLDN1, WIPF2, ITGB8, SHB, EPC1, PPL, DYNLT3, NEU1, KRT23, MARVELD3, ARHGAP32, LRRC1,
NCOR1, GSKIP, NFAT5, ANKRD22, WWC3, PMS2P11, ABHD14B, ATP1B1, PC, GDF15, ACAA1, TRIM2, TMCC1, ALDH2, BCOR, GLCE, ABHD6, SCAP, CRYL1, EVPL, ZKSCAN1, LLGL2, COX20, GMDS, MTRF1L,
TMEM259, PDZD8, MYO1D, GFPT1, CTNND1, FAT1, PHF21A, CMTM4, SLC35B3, TRAM2, DOCK6, TMSB4X, GORAB, BTD, PLEKHA6, TMEM106B, SPINT1, TTC21B, CAT, ATP1A1, CLDN3, PRDX5, FCHO2, AGAP1, MAL2,
ANXA11, PYCR1, ACSL5, CAPG, EVI5, ZNF703, CEACAM6, KCNN4, GPA33, PDYN, SLC9A6, PRR15, ITPR3, LGALS4, UBL3, KIAA1671, KLF5, NEBL, SEL1L3, DAB2IP, TPPP, KIF13B, SLC12A7, SNX9, TRERF1,
MRPL14, ERP44, PKP3, PARS2, PNPO, CTNNA1, SEPTIN8, TMEM120A, ACP6, COX17, LGALS3, NEK3, FILIP1L, SH3D19, DCTPP1, TNFRSF10A, IFRD1, FDPS, SERPINB1, PEX26, STX3, ALDH1L1, ACAA2, C6orf132, TMEM181,
TSC22D1, ZDHHC13, SERINC5, FLNB, FPGT, SAP30L, GCLC, ST14, TMSB10, CLPP, TCF7L2, S100A2, CNNM4, DSG2, GALNT10, S100P, MAST4, STYXL2, ANXA3, NAXD, FAAP100, CYB5R2, PDXDC1, HSD11B2, ACSS2,
GRN, S100A4, ADAT1, HMGB2, NIPA1, CASK, EHHADH, GALE, PRKCZ, ALDH1A2, PTPRE, MBNL2, CDH17, PACS2, RASAL1, EIF4EBP1, GOLIM4, ORMDL3, CMPK1, ARRDC1, PAFAH1B2, EPS8L3, LRP10, ACY1, OXSR1,
ZNF773, PCCB, SERPINB5, PLEKHA7, MAPK13, TPCN1, GOT1, ALDOC, STK39, EPB41L4B, HSD17B4, USP54, PLEKHA1, TPMT, SREBF2, DGAT1, MBOAT1, WFS1, SACK1G, MST1R, GLS, PCMTD1, RASSF7, SLC12A2, SDHAF2,
PRDM10, KLC4, TOM1L1, NME6, MTUS1, MYO7B, MANSC1, TBX3, FCER1G, CEACAM5, PLCD1, CAB39L, SDCBP2, TNRC18, SACK1B, FSD1L, GPSM2, ARHGEF5, CHDH, PHYH, PLCD3, ELMO3, TMT1B, SH2D3A, HDHD3,
LYST, BTN2A1, SENP6, ACOT11, PPP1R1B, PDCD6IP, POF1B, TMEM59, CDC42BPG, MVP, ZDHHC3, CADPS, ARID5B, ME3, DLG1, MET, EIF5A2, TM9SF4, POLI, PBXIP1, BARD1, GALNT4, AIFM2, ITGB6, BAD,
SNX14, TYW5, SULT2B1, PARP4, CHMP4C, MSLN, FBXO11, H1-0, CDH1, ADCK5, SPRYD7, DDR1, CLDN4, FHIP1B, ECHS1, HEPH, FBXL8, TSKU, HOOK1, PECR, CXADR, TSPAN8, CDCP1, CEACAM1, TPRN,
GALNT5, PEX6, TRAF7, TMED9, CBFA2T2, CYB5B, COL17A1, PHLDA1, ST3GAL4, VIL1, RNF170, C1orf116, EEPD1, ATP8B1, RHPN2, AGPAT2, TMEM128, PLXNB1, MME, MB21D2, ALDH18A1, DPEP1, ARHGEF10L, MKRN1, PLXNA2,
KIAA1217, FABP1, AK1, EPCAM, PPA1, IGF2, CPD, ALDH1B1, HECA, TRUB1, SPHK2, TMEM161A, TRIM29, LSS, PTK7, KRT20, HRAS, ZBTB2, BKGD, MYH14, LDLR, MUC13, PIP4K2C, PTRH1, EPS8L1,
ATP9A, PYGO2, HSD17B12, ADAP1

Gene set: Colon C106 PDB:200063 C106 CRC65
